coated membrane
Homo sapiens, Harmonizome dataset COMPARTMENTS Text-mining Protein Localization Evidence Scores

A single or double lipid bilayer with any of several different proteinaceous coats that can associate with membranes. Membrane coats include those formed by clathrin plus an adaptor complex, the COPI and COPII complexes. (Gene Ontology, GO_0048475)

Set type: cellular component
Association: protein-cellular component associations from automated text-mining of biomedical literature
Measurement: association by text-mining

Genes (442):
SNAP91, EPS15, ARF1, DNAJC6, AP2M1, AP1M2, TF, AP2B1, CLTC, MYO1G, CLINT1, HSPA8, AKAP13, EPN1, ARHGAP45, ARF6, CAV1, PICALM, AMPH, HIP1, DAB2, HIP1R, COPE, ARRB1, ARRB2,
HAS1, CDKN2A, TFRC, COPB2, GAK, EEA1, DNM2, SYNJ1, DNM1, HLA-A, KRT38, M6PR, GGA1, AAK1, SYNRG, SH3GL2, ARF3, AP1M1, CLTB, SNX9, SAR1A, GSTM1, AFTPH, FCHO1, TGOLN2,
RAB1B, STON2, RAP2B, AP2S1, NECAP1, ARFGAP2, SEC13, CLTA, LDLR, EGFR, TACC3, NSF, ALK, DNAH8, SRC, AP1B1, LDLRAP1, IGF2R, HERC1, GGA2, BIN1, LAMP1, CDC42, RABEP1, PACS1,
OCRL, MLLT10, LRP2, COPA, TOM1, FLOT1, HSPA4, KRT37, AP1G1, ADRB2, FCHO2, ITSN2, AP1G2, TFAP2A, KRT36, SEC24B, CBL, CTTN, HGS, FGF19, MYO6, SCYL2, TOM1L1, GOLPH3, AP3D1,
EPS15L1, TSG101, FN1, AP2A1, CD4, ARF4, ARFGAP3, FIG4, SEC24D, HTT, ALB, EPN3, ARF5, STX6, TNK2, CD63, DENND1A, AGAP1, CKAP5, SYT1, PGRMC1, GRB2, SMAP2, CCDC83, HLA-C,
INS, BST2, INPP5B, SEC24C, ADORA3, EHD1, KIF13A, CORO7, COPB1, AP1S1, BAIAP2L2, ARHGAP23, GGA3, CSN1S1, CYTH1, CALY, ANXA4, COPG2, FURIN, ACAP1, DNM3, AP3S1, RAB22A, COPZ2, RAC1,
LMAN1, ARHGAP20, FTL, FTH1, FLOT2, AP1S2, CD209, SORT1, GPR19, AKT1, LAMP2, ARHGAP25, ARHGAP12, ARHGAP19, SPTLC3, UGT2B17, BRD8, PAK1, SNX30, CALM2, CALM3, CALM1, GRK2, RAC3, SFTA2,
NEDD4, MOB4, VPS35, ERVW-1, GSTA2, BATF2, MIR217, HLA-B, HPS1, SNX4, SYK, ARHGAP22, SUPT20H, ST8SIA2, TOM1L2, GSTA3, ARHGAP9, ARR3, GSTA4, LRP6, GSTA1, STAM, ZBTB3, RAB2A, PIP5K1C,
CAV2, PLIN3, CTSD, LRRN3, ALPG, CLTCL1, ALPL, ALPP, RNF216, SYP, EPN2, SEC23A, ATP6AP1, STX4, B3GNT7, AAGAB, MMP2, DGCR2, CMTM7, SRGAP1, ANXA2, VTI1B, PDGFB, RAC2, ARFIP1,
PIGR, MGAM, TMED2, TMED10, MMP9, COPZ1, PLD1, ARHGAP6, PIP4K2A, RFTN1, EHD2, ODAPH, BICC1, CCAR1, ARHGAP26, NECAP2, GMIP, NEDD4L, ST6GAL1, RAB8A, SNX21, ITSN1, SLC35F1, TOLLIP, PKN1,
RAB1A, A2M, AP4E1, WASF1, STPG1, RCAN1, GAPDH, ASAP1, CLVS1, PCMT1, ANXA7, RAB32, DNAJC13, PACSIN1, UBASH3A, CD55, INSR, ATP11A, KDELR1, CDH1, NAV2, HERC3, SEC24A, AP1AR, PI3,
CHN1, KCNK3, NOTCH1, ARHGAP27, ST8SIA5, STON1, RAB31, ABCA7, PRNP, BDP1, HBA1, PI4K2A, TJP1, AP2A2, HBA2, CD44, RAB12, SNX1, SRGAP3, CAV3, VAMP4, MET, SCYL1, PACSIN3, CLU,
ARHGAP21, PEX11B, PTAFR, AQP2, ARFRP1, CD2AP, ARHGAP15, VAMP2, CLDN7, INPP5A, ARHGAP24, CAVIN3, ARHGAP17, UBE2W, IGLV1-50, LMBR1, PCSK9, CYTH3, ARHGAP5, DNM1L, ARHGAP1, IL2RA, MBOAT2, EZR, GABARAP,
APPL1, RHOU, DVL2, ICAM1, RAB11FIP4, DHX9, STAM2, ARC, EXOC3, DENND3, ARCN1, SEH1L, NGF, HPCA, SLC6A4, APPBP2, SEC31B, GRIN3A, CSF1R, NUP85, AMPD2, WDR72, PRR4, SGIP1, TBX1,
VPS39, BCR, TPM3, SLC2A8, GPR107, CD59, SAG, SORL1, DMKN, SCNN1G, ARHGAP4, SMPD1, PEAR1, HPS4, SCD, PLEK, CLDN1, GPR15, IQSEC1, KCNJ1, PACSIN2, HAL, ARFGEF1, CAVIN1, MYLIP,
DENND1C, CSNK2B, NAPA, TBC1D5, CHRM1, PIK3R1, PRKN, SLC2A12, RAB5A, AP4B1, HOXA5, GIT1, ADAR, PIK3R2, GPR135, SHOC2, NPC1L1, RGS19, GALR2, SNX5, RNF111, ACTB, RAB10, VCL, IGF1R,
UBA1, GOSR2, MAFG, STAB2, ODAM, SH3BP4, LMAN2, VWF, WAS, TNF, PMM1, ANXA10, CCR5, RAB38, DBN1, SPG11, NCDN, CST3, TNIP1, MAP2, SYS1, STX5, ACE, FYN, OCLN,
ACKR5, ARHGAP10, PI4KA, RAB34, GALR1, CTLA4, DENND5A, STRN, FZD4, MIR214, CDC42EP4, MIDN, GPD1L, CXADR, CFTR, CPD, CD79A
